Set: regulation of cellular component organization
Species: Homo sapiens
Database: Harmonizome dataset GO Biological Process Annotations 2025
Description: Any process that modulates the frequency, rate or extent of a process involved in the formation, arrangement of constituent parts, or disassembly of cell structures, including the plasma membrane and any external encapsulating structures such as the cell wall and cell envelope. (Gene Ontology, GO_0051128)
Link: http://amigo.geneontology.org/amigo/term/GO:0051128
Set type: biological process
Association: gene-biological process associations from curated gene annotations
Measurement: association by literature curation

Genes (160):
ABL1, ABL2, AGTR1, AGXT, ANGPTL7, ANKRA2, AP2S1, APOE, ARAP1, ARFGAP1, ARHGEF11, ATAD3A, ATF5, AURKA, AXIN2, BAG5, BBS10, BCAR1, BLTP1, BUB1B-PAK6, CAMK1, CAMK2D, CAMSAP2, CAMSAP3, CCNL1,
CCNL2, CD177, CD22, CD36, CDH13, CDK11A, CDK11B, CEACAM1, CHPT1, CIMAP3, CISH, CREB3L4, CTTNBP2, DAB2IP, DCUN1D5, EBAG9, EGLN2, EPHX2, ERMN, FAM107A, GFAP, GPR158, HCFC1, HIP1, HIP1R,
HJURP, HNRNPU, HSP90AA1, HSPA8, IL17RB, ING4, ING5, INSM1, IRAK3, IRGM, ITCH, JADE1, JADE2, JADE3, KAT7, KIF14, KLK8, LAMTOR1, LAMTOR2, LATS1, LRRK2, LSM11, LTBP4, MAD2L2, MAGI1,
MARK4, MBD3L2, MEAF6, MELTF, MKI67, MLLT3, MTOR, MUC12, NCLN, NEDD4, NEDD4L, NRG3, NUBP2, OGFR, OPHN1, PACSIN1, PACSIN2, PACSIN3, PAK4, PAPPA2, PARK7, PICALM, PINK1, PLLP, PRDM5,
PRKCQ, PRPF38B, PTCH2, PTPN1, PTPN11, RAB33B, RAB4A, RAB4B, RAP1A, RAP1B, RAPGEF1, RAPGEF2, RASGRP2, RECK, RIT2, ROCK1, ROCK2, ROS1, RPTOR, RUFY1, RUFY2, SEMA4D, SETD1A, SETD5, SGK1,
SGK3, SLC2A10, SLC48A1, SLITRK2, SLITRK4, SNCAIP, SNX12, SNX17, SOCS2, SPARC, SPARCL1, SPHK1, SPOCK1, SSRP1, STK11, STK38L, STON1, STON2, TANK, TAOK2, TFRC, TJP1, TLK1, TLK2, TMEM97,
TNF, TNNC1, TSC2, URI1, WFDC1, WNT3A, WNT5A, XBP1, ZFYVE16, ZNF469
